Organism: Homo sapiens
Source: Enrichr library Virus-Host PPI P-HIPSTer 2020
Set type: human proteins that interact, or are predicted to interact, with a virus or viral protein
Resource: http://phipster.org/

Genes (110):
LARP7, SRPK3, RBM15, HNRNPD, HNRNPA2B1, RBM25, HNRNPH1, SFN, RNPS1, TRA2A, SRRT, RBM34, CUL1, SMARCA4, EIF4A3, HNRNPA1L2, RBM14, SLIRP, NIFK, SF3B4, YWHAQ, PTBP2, U2AF2, RBM42, SRPK2,
DAZ3, GRSF1, RBMY1A1, HNRNPA3, YWHAG, RBM48, EWSR1, RBM20, HNRNPH2, RBM18, PABPC4, APP, SRSF1, RCAN3, HNRNPM, SRSF10, STAT1, EIF3G, SRSF9, HNRNPR, PABPC1, CTNNB1, TIAL1, STAT3, ESR1,
ATM, CPEB4, MAGOH, NONO, RBM39, MAGOHB, HNRNPAB, CSNK2A1, CDK2, GSK3B, SAFB, NCBP1, PABPC5, PABPC4L, GRB2, DAZ4, SRSF3, TAF15, SRSF12, FN1, NUDT21, SRSF6, RBM19, CELF5, RBM28,
RBMY1E, NUCLEOLIN, CSTF2T, YWHAZ, SREK1, YWHAE, YWHAB, SRC, RBM27, DAZ2, ELAVL1, SRPK1, DND1, RBMS3, PABPC1L2A, HNRNPA0, SYNCRIP, RBMS1, SFPQ, HNRNPC, RBM7, RBM10, HNRNPA1, RBM45, YWHAH,
SNRPA1, RBM8A, SART3, RBM4, HTATSF1, TRNAU1AP, CELF6, PFAS, PUF60, SRSF5

Gene list: Human adenovirus B3 L4 100-kDa protein (gene: L4)
